Life stage: adult Ce (part 2 of 4)
Species: Caenorhabditis elegans
Database: WormBase development annotations
Description: The stage that begins when a C.elegans individual is fully-developed and has reached maturity.
Identifier: WBls:0000041
Parent terms: is a nematode adult; part of postembryonic Ce
Child terms with annotated genes: adult male Ce (3); adult hermaphrodite Ce (103)

Genes expressed at this stage, continued:
- icd-1: WBPaper00006037
- ida-1: WBPaper00004433; WBPaper00004518; WBPaper00013484
- ifa-1: WBPaper00006137
- ifa-4: WBPaper00006137; WBPaper00053796
- ifb-1: WBPaper00006137; WBPaper00006428; WBPaper00006525; 1 more
- ifb-2: WBPaper00024590
- ifc-1: WBPaper00024590
- ifc-2: WBPaper00005492
- ifd-1 (Intermediate filament protein ifd-1): WBPaper00024590
- ifd-2: WBPaper00006525; WBPaper00024590
- ife-2: WBPaper00029088; WBPaper00036364
- ife-4: WBPaper00006525; WBPaper00024654
- iff-1: WBPaper00006466
- iff-2: WBPaper00005281; WBPaper00006466
- iffb-1: WBPaper00028443
- ifp-1: WBPaper00024590; WBPaper00053796
- igcm-2
- ilys-3: WBPaper00049981
- ima-1: WBPaper00004711
- ima-2: WBPaper00004711; WBPaper00005484
- imb-2: WBPaper00058960
- ina-1: WBPaper00002850
- ing-3: WBPaper00032356
- ins-18: WBPaper00004623; WBPaper00041178; WBPaper00053546
- ins-23: WBPaper00004623; WBPaper00053546
- ins-6: WBPaper00004623; WBPaper00038179
- ints-6: WBPaper00028418
- inx-10: WBPaper00005286; WBPaper00034741
- inx-13: WBPaper00006525; WBPaper00034741
- inx-19: WBPaper00029404
- inx-3: WBPaper00005286; WBPaper00005835; WBPaper00034741
- inx-5: WBPaper00005286; WBPaper00034741
- inx-6: WBPaper00005996
- inx-9 (Innexin): WBPaper00006525; WBPaper00034741
- ipgm-1: WBPaper00024424
- ipla-1: WBPaper00006525; WBPaper00031898
- ipp-5: WBPaper00005268
- ire-1 (Serine/threonine-protein kinase;non-specific serine/threonine protein kinase): WBPaper00024285
- irk-2: WBPaper00040701
- isw-1: WBPaper00027681
- itsn-1 (Intersectin-1;SH3 domain-containing protein): WBPaper00031112; WBPaper00031546
- itx-1: WBPaper00037763
- jnk-1: WBPaper00004889
- jud-4: WBPaper00031371
- jun-1: WBPaper00042262; WBPaper00044399
- K08D12.3: WBPaper00006525; WBPaper00044833
- K09A9.6: WBPaper00006525; WBPaper00031003
- kal-1: WBPaper00005138; WBPaper00005236
- kat-1: WBPaper00004234; WBPaper00027085
- ketn-1: WBPaper00003940; WBPaper00006525
- kgb-1: WBPaper00046151
- kin-2: WBPaper00001250
- kin-20: WBPaper00024931
- kin-29: WBPaper00005098
- kin-32 (Inactive tyrosine-protein kinase kin-32): WBPaper00005281; WBPaper00006525; WBPaper00031545
- klf-1: WBPaper00032071
- klf-2: WBPaper00050895
- klf-3: WBPaper00033136; WBPaper00039810; WBPaper00042262; 1 more
- klo-1: WBPaper00037943
- klo-2: WBPaper00037943
- klp-15: WBPaper00025098
- klp-16: WBPaper00025098
- klp-18 (Kinesin motor domain-containing protein): WBPaper00006197
- klp-19: WBPaper00024405
- klp-3: WBPaper00002848
- kpc-1: WBPaper00044031
- kri-1: WBPaper00027158
- kynu-1: WBPaper00056854
- laat-1: WBPaper00041321
- lad-2: WBPaper00031430
- laf-1 (ATP-dependent RNA helicase laf-1): WBPaper00033079
- lag-1: WBPaper00061641
- lag-2: WBPaper00051420
- lam-3: WBPaper00006014
- lars-2: WBPaper00005281; WBPaper00005659
- lat-1: WBPaper00006525; WBPaper00024348; WBPaper00035406
- lat-2: WBPaper00035406
- lbp-5: WBPaper00006525; WBPaper00039781
- lem-2: WBPaper00005828
- let-19: WBPaper00006525; WBPaper00024228; WBPaper00025050
- let-2: WBPaper00002813; WBPaper00006525
- let-23 (Receptor tyrosine-protein kinase let-23;receptor protein-tyrosine kinase): WBPaper00038525
- let-363: WBPaper00005456
- let-381: WBPaper00005730
- let-4: WBPaper00040698
- let-418: WBPaper00006525; WBPaper00037765
- let-502: WBPaper00003517; WBPaper00006525
- let-526: WBPaper00040473
- let-60: WBPaper00003049; WBPaper00026926; WBPaper00065908
- let-607: WBPaper00029055; WBPaper00042253
- let-7: WBPaper00003929; WBPaper00004399; WBPaper00004927; 9 more
- let-70 (Ubiquitin-conjugating enzyme E2 2): WBPaper00002501
- let-711: WBPaper00027758; WBPaper00043886
- let-721: WBPaper00006525; WBPaper00035219
- let-765: WBPaper00036029
- let-767: WBPaper00006204
- lev-11: WBPaper00004944; WBPaper00005168
- lfe-2: WBPaper00003017
- lgg-1: WBPaper00006525; WBPaper00038444; WBPaper00051432; 1 more
- lgg-2: WBPaper00036347
- lgx-1: WBPaper00041310
- lim-8: WBPaper00006525; WBPaper00030924
- lin-11: WBPaper00004906; WBPaper00005954; WBPaper00006525; 2 more
- lin-12: WBPaper00001180; WBPaper00002277
- lin-14: WBPaper00001137; WBPaper00001468; WBPaper00004497
- lin-23: WBPaper00004439; WBPaper00006497
- lin-26: WBPaper00002551
- lin-29: WBPaper00002521; WBPaper00003403; WBPaper00029055; 3 more
- lin-3: WBPaper00006370; WBPaper00038525
- lin-37: WBPaper00028753
- lin-39: WBPaper00001767; WBPaper00006525; WBPaper00027035; 2 more
- lin-4: WBPaper00005825; WBPaper00026854; WBPaper00032329; 2 more
- lin-41: WBPaper00027076; WBPaper00042278; WBPaper00045803
- lin-42: WBPaper00003729; WBPaper00006412; WBPaper00006525
- lin-44 (Abnormal cell lineage protein 44): WBPaper00028436; WBPaper00037046
- lin-49: WBPaper00003938
- lin-54: WBPaper00027683; WBPaper00028753
- lin-56: WBPaper00037906
- lin-59: WBPaper00003938
- lin-61: WBPaper00029251; WBPaper00040874
- lin-8: WBPaper00026688
- lis-1: WBPaper00004895; WBPaper00006525
- lit-1: WBPaper00024491
- lnkn-1: WBPaper00006525; WBPaper00038444; WBPaper00046064
- lnp-1: WBPaper00031526
- lon-1: WBPaper00005152; WBPaper00005325
- lon-2: WBPaper00029002
- lon-3: WBPaper00005272; WBPaper00005680
- lon-8: WBPaper00029198
- lov-1: WBPaper00005642
- lrp-1: WBPaper00003399; WBPaper00006525; WBPaper00059308
- lsl-1: WBPaper00062587
- lsm-6: WBPaper00002523
- lst-4: WBPaper00037878; WBPaper00042428
- lsy-2: WBPaper00027031; WBPaper00029055
- lsy-22: WBPaper00036225
- lsy-6: WBPaper00006260; WBPaper00041778
- ltd-1: WBPaper00005491; WBPaper00038444
- lury-1: WBPaper00052980
- lyst-1: WBPaper00049170
- mab-10: WBPaper00055982
- mab-21: WBPaper00004801; WBPaper00006525
- mab-23: WBPaper00005463
- mab-3: WBPaper00004324; WBPaper00055982
- mab-7 (Protein male abnormal 7): WBPaper00031131
- maco-1: WBPaper00038258
- madd-2: WBPaper00006525; WBPaper00036484
- madd-3: WBPaper00031003; WBPaper00049528
- madd-4 (Protein madd-4): WBPaper00006525; WBPaper00040335
- mafr-1: WBPaper00046188
- magi-1: WBPaper00032939
- manf-1: WBPaper00055101
- marg-1: WBPaper00046090
- mau-2: WBPaper00024594
- max-2 (Serine/threonine-protein kinase max-2;non-specific serine/threonine protein kinase): WBPaper00028729
- mbk-1: WBPaper00005756
- mbl-1: WBPaper00031330; WBPaper00032367
- mboa-7: WBPaper00031342
- mca-3: WBPaper00029172
- mct-1: WBPaper00041876
- mct-4
- mdf-2: WBPaper00003830
- mdt-15: WBPaper00006525; WBPaper00027365
- mdt-28: WBPaper00005281; WBPaper00051354
- mec-15: WBPaper00035070
- mec-17 (Alpha-tubulin N-acetyltransferase 1;N-acetyltransferase domain-containing protein): WBPaper00005356
- mec-3: WBPaper00001237; WBPaper00029055
- mec-8: WBPaper00005568; WBPaper00006525
- med-1: WBPaper00028492; WBPaper00029055
- med-2: WBPaper00028492
- mef-2: WBPaper00004244
- mek-1 (Dual specificity mitogen-activated protein kinase kinase mek-1): WBPaper00004381
- mel-11: WBPaper00003517
- mel-28: WBPaper00028456
- mel-46: WBPaper00034647
- memo-1: WBPaper00050656
- mep-1: WBPaper00005338; WBPaper00006525; WBPaper00029055
- mes-1: WBPaper00004323
- mes-4: WBPaper00005301
- mes-6: WBPaper00003145; WBPaper00006525
- metl-13: WBPaper00024333
- mev-1 (Succinate dehydrogenase cytochrome b560 subunit, mitochondrial): WBPaper00028365
- mex-1 (C3H1-type domain-containing protein): WBPaper00002661; WBPaper00027758
- mex-3: WBPaper00002572
- mex-5: WBPaper00027758; WBPaper00029055
- mfb-1: WBPaper00006525; WBPaper00024548
- mfsd-6: WBPaper00006525; WBPaper00046944
- mib-1: WBPaper00053831
- mif-1: WBPaper00005003
- mif-2: WBPaper00005003
- mif-3: WBPaper00005003; WBPaper00006525
- mig-14: WBPaper00031356; WBPaper00045530
- mig-15: WBPaper00005218
- mig-22: WBPaper00006525; WBPaper00024879
- mig-32: WBPaper00032908
- mig-38: WBPaper00006525; WBPaper00041230
- mig-39: WBPaper00046150
- mig-5: WBPaper00028396
- mig-6: WBPaper00006525; WBPaper00037071
- mir-1: WBPaper00004927; WBPaper00005825; WBPaper00032329
- mir-124: WBPaper00005825; WBPaper00035973; WBPaper00042278
- mir-228 (ncRNA): WBPaper00005825; WBPaper00005932; WBPaper00032329; 2 more
- mir-229: WBPaper00005825; WBPaper00005879; WBPaper00042278
- mir-234: WBPaper00005825; WBPaper00032329; WBPaper00042278; 1 more
- mir-235 (ncRNA): WBPaper00005825; WBPaper00032329; WBPaper00042278; 1 more
- mir-236 (ncRNA): WBPaper00005825; WBPaper00005932; WBPaper00032329; 1 more
- mir-237: WBPaper00005825; WBPaper00026854; WBPaper00032329; 1 more
- mir-238: WBPaper00005825; WBPaper00005879; WBPaper00032329; 1 more
- mir-241: WBPaper00005825; WBPaper00026780; WBPaper00026781; 3 more
- mir-249: WBPaper00032927; WBPaper00042278
- mir-35: WBPaper00004927; WBPaper00005825; WBPaper00032329; 1 more
- mir-41: WBPaper00004927; WBPaper00032329; WBPaper00042278
- mir-42: WBPaper00004927; WBPaper00032188; WBPaper00032329; 1 more
- mir-43: WBPaper00004927; WBPaper00005825; WBPaper00032188
- mir-44: WBPaper00004927; WBPaper00005825; WBPaper00032188; 2 more
- mir-45: WBPaper00004927; WBPaper00005825; WBPaper00032329
- mir-48: WBPaper00005825; WBPaper00026780; WBPaper00026854; 2 more
- mir-52: WBPaper00004927; WBPaper00005825; WBPaper00032329
- mir-54: WBPaper00005825; WBPaper00032329; WBPaper00032927; 1 more
- mir-55: WBPaper00005825; WBPaper00032927; WBPaper00042278
- mir-56 (ncRNA): WBPaper00005825; WBPaper00032329; WBPaper00032927; 1 more
- mir-57: WBPaper00005825; WBPaper00032329; WBPaper00037133; 1 more
- mir-71: WBPaper00005825; WBPaper00032329; WBPaper00040961; 1 more
- mir-79: WBPaper00005825; WBPaper00032329; WBPaper00042278; 1 more
- mir-791: WBPaper00050200
- mir-84: WBPaper00004927; WBPaper00005825; WBPaper00026780; 4 more
- misc-1: WBPaper00038273
- mls-2: WBPaper00029055; WBPaper00062471
- mlt-7: WBPaper00033104
- mml-1: WBPaper00031002
- mnp-1: WBPaper00006525; WBPaper00050854
- mob-4: WBPaper00061830
- mog-1: WBPaper00003410
- mog-2 (putative U2 small nuclear ribonucleoprotein A'): WBPaper00038354
- mog-3: WBPaper00036278
- mps-2: WBPaper00060702
- mrg-1: WBPaper00028985
- mrp-1: WBPaper00002619
- mrp-4: WBPaper00006525; WBPaper00028447
- msra-1: WBPaper00035203
- mtd-1: WBPaper00005559
- mtm-1: WBPaper00035284; WBPaper00038317
- mtr-4 (mRNA transport homolog 4): WBPaper00006525; WBPaper00060530
- mua-6: WBPaper00006210; WBPaper00046518
- mup-4 (Transmembrane matrix receptor MUP-4): WBPaper00004798; WBPaper00060366
- mut-7: WBPaper00006525; WBPaper00041208
- mxl-2: WBPaper00031002
- myrf-1 (Myelin regulatory factor homolog 1, N-terminal): WBPaper00006525; WBPaper00040293
- nab-1: WBPaper00028874
- nac-1: WBPaper00005726
- nac-2: WBPaper00006504
- nac-3: WBPaper00005726
- nas-36: WBPaper00024242
- nas-37 (Zinc metalloproteinase nas-37): WBPaper00006525; WBPaper00024242; WBPaper00024579
- nas-4: WBPaper00006254; WBPaper00029055
- nas-7: WBPaper00006254; WBPaper00006525
- natc-1: WBPaper00045887
- nck-1: WBPaper00006525; WBPaper00038275
- ncr-1 (NPC intracellular cholesterol transporter 1 homolog 1): WBPaper00024550
- ncr-2: WBPaper00024550
- ncx-9 (Mitochondrial sodium/calcium exchanger protein): WBPaper00050783
- ndk-1: WBPaper00006525; WBPaper00043986
- ndx-1: WBPaper00031003; WBPaper00038444
- neg-1: WBPaper00046960
- nekl-3: WBPaper00006525; WBPaper00046177; WBPaper00050382
- nep-1: WBPaper00026731
- nep-21: WBPaper00004584
- nex-1: WBPaper00002424; WBPaper00028908
- nex-2: WBPaper00006525; WBPaper00028908
- nex-3: WBPaper00028908
- nfi-1: WBPaper00026912
- nfm-1: WBPaper00005281; WBPaper00024233
- nfya-1: WBPaper00024952; WBPaper00029055; WBPaper00030771; 1 more
- nfya-2: WBPaper00024952; WBPaper00030771
- nfyb-1: WBPaper00024952; WBPaper00030771
- nfyc-1: WBPaper00024952; WBPaper00029055; WBPaper00030771
- ngat-1: WBPaper00005281; WBPaper00052947
- nhr-17: WBPaper00006525; WBPaper00027076
- nhr-2: WBPaper00002779
- nhr-206 (Nuclear receptor): WBPaper00029055; WBPaper00036257
- nhr-207: WBPaper00029055; WBPaper00036257
- nhr-208 (Nuclear Hormone Receptor family): WBPaper00029055; WBPaper00036257
- nhr-23: WBPaper00002103; WBPaper00006412; WBPaper00066055
- nhr-25: WBPaper00006412; WBPaper00024419; WBPaper00024664
- nhr-4: WBPaper00006525; WBPaper00027076
- nhr-40: WBPaper00028428
- nhr-41: WBPaper00006412; WBPaper00029055
- nhr-48: WBPaper00006412
- nhr-49: WBPaper00046079
- nhr-6: WBPaper00002103; WBPaper00006412
- nhr-60 (Nuclear hormone receptor family member nhr-60): WBPaper00030774
- nhr-66: WBPaper00005281; WBPaper00042262
- nhr-67: WBPaper00006412; WBPaper00029055; WBPaper00029327; 1 more
- nhr-69: WBPaper00006412; WBPaper00040812
- nhr-85: WBPaper00006412
- nipi-4: WBPaper00040946
- nlg-1: WBPaper00006525; WBPaper00046504
- nlp-12: WBPaper00027213
- nlp-17: WBPaper00065568
- nlp-36 (Neuropeptide-like peptide 36): WBPaper00037695
- nlr-1: WBPaper00006525; WBPaper00037763
- nmy-2: WBPaper00006525; WBPaper00051366
- nob-1: WBPaper00006525; WBPaper00029055; WBPaper00049955
- nog-1 (Nucleolar GTP-binding protein 1): WBPaper00044873
- nphp-1: WBPaper00006525; WBPaper00025119
- nphp-2: WBPaper00040842
- nphp-4: WBPaper00025119
- npr-1: WBPaper00005512
- npr-5: WBPaper00033064
- nrfl-1: WBPaper00006525; WBPaper00041455
- nrx-1: WBPaper00037763
- nsy-4: WBPaper00028384
- nuc-1: WBPaper00035271
- nud-1: WBPaper00004895
- num-1: WBPaper00004638; WBPaper00005281
- obr-3: WBPaper00004823
- odc-1: WBPaper00024333
- odd-2: WBPaper00006353
- odr-10: WBPaper00046145
- odr-4: WBPaper00003063
- oef-1: WBPaper00053382
- oig-1: WBPaper00006525; WBPaper00048563
- oig-2: WBPaper00027076; WBPaper00038444
- old-1 (Tyrosine-protein kinase receptor old-1): WBPaper00004896
- oma-1: WBPaper00005198; WBPaper00029055
- oma-2: WBPaper00005198; WBPaper00027758; WBPaper00029055
- osm-11: WBPaper00032102
- osm-5: WBPaper00004603; WBPaper00004715
- osm-6: WBPaper00002980; WBPaper00029055
- osr-1: WBPaper00013472
- ost-1: WBPaper00001812; WBPaper00005281; WBPaper00006525
- osta-1: WBPaper00042256
- pac-1: WBPaper00002318; WBPaper00005281
- pad-2: WBPaper00006525; WBPaper00024260
- pag-3: WBPaper00005229
- pak-1: WBPaper00003060
- pam-1: WBPaper00006165
- pan-1: WBPaper00040830; WBPaper00061377
- paqr-1: WBPaper00006525; WBPaper00039827
- paqr-2: WBPaper00006525; WBPaper00039827; WBPaper00060060
- paqr-3: WBPaper00039827
- par-1: WBPaper00002189; WBPaper00006525
- par-2: WBPaper00002581
- par-4 (Serine/threonine-protein kinase par-4): WBPaper00003944
- par-5: WBPaper00002793
- parn-1: WBPaper00049279
- parp-1 (Poly): WBPaper00005600
- parp-2: WBPaper00005600
- pat-12: WBPaper00006525; WBPaper00037850
- pat-4: WBPaper00005261; WBPaper00006525
- pat-6: WBPaper00005915
- pat-9: WBPaper00041122
- pbo-1: WBPaper00040129
- pbrm-1: WBPaper00006525; WBPaper00040473
- pck-2: WBPaper00006525; WBPaper00060127
- pcm-1: WBPaper00032321
- pcs-1: WBPaper00005281; WBPaper00024493
- pdf-1: WBPaper00035124
- pdf-2: WBPaper00035124
- pdi-3: WBPaper00005704
- pdr-1: WBPaper00026844
- peb-1: WBPaper00024643; WBPaper00026629; WBPaper00013471
- pen-2 (Gamma-secretase subunit pen-2): WBPaper00005374
- pepm-1: WBPaper00005281; WBPaper00013312; WBPaper00046933
- perm-5: WBPaper00005281; WBPaper00025135
- pes-4 (K Homology domain-containing protein): WBPaper00001752
- pes-7: WBPaper00006525; WBPaper00059357
- pes-8: WBPaper00001752
- pes-9 (Peptidase M20 dimerization domain-containing protein): WBPaper00001752; WBPaper00006525
- pfn-1: WBPaper00026958
- pfn-2: WBPaper00006525; WBPaper00026958
- pfn-3 (Profilin-3): WBPaper00026958
- pgl-1 (Guanyl-specific ribonuclease pgl-1): WBPaper00024251
- pgl-2: WBPaper00024251
- pgl-3: WBPaper00024251
- pgp-1: WBPaper00001717
- pgp-12: WBPaper00006525; WBPaper00024561; WBPaper00026805
- pgp-13: WBPaper00024561
- pgp-2: WBPaper00006525; WBPaper00028970
- pgp-3: WBPaper00001717; WBPaper00006525; WBPaper00024561
- pgp-5: WBPaper00031023
- pgp-6 (P-GlycoProtein related): WBPaper00006525; WBPaper00024561
- pgrn-1: WBPaper00038205
- pha-1 (F-box domain-containing protein;FTH domain-containing protein): WBPaper00024215
- pha-4: WBPaper00002565; WBPaper00006525; WBPaper00024980; 2 more
- phaf-1 (PHAF1 protein T01G9.2): WBPaper00066888
- phb-1: WBPaper00035277
- phb-2: WBPaper00035277
- phf-5: WBPaper00005466
- phg-1: WBPaper00005230
- phy-3: WBPaper00005253
- phy-4: WBPaper00031524
- picd-1: WBPaper00064284
- pie-1: WBPaper00003175; WBPaper00029055
- pink-1: WBPaper00032949
- pinn-4 (Peptidyl-prolyl cis-trans isomerase): WBPaper00005281; WBPaper00038444
- pitr-1: WBPaper00049853
- pkc-2: WBPaper00002733
- pkd-2: WBPaper00005642
- plc-1: WBPaper00006525; WBPaper00024374
- plg-1: WBPaper00032027
- plin-1: WBPaper00027758; WBPaper00048536
- plp-1: WBPaper00006525; WBPaper00026935
- plr-1: WBPaper00046126
- plx-1: WBPaper00005257; WBPaper00006525; WBPaper00013415; 1 more
- plx-2: WBPaper00006490
- pmp-4: WBPaper00006525; WBPaper00059252
- pmr-1: WBPaper00006525; WBPaper00024915
- pmt-1: WBPaper00038215
- png-1: WBPaper00006525; WBPaper00035880
- pos-1: WBPaper00003382; WBPaper00027758
- pph-5: WBPaper00006525; WBPaper00040142
- ppk-3: WBPaper00006525; WBPaper00027709
- pps-1: WBPaper00006525; WBPaper00027123
- pqbp-1.2: WBPaper00024977
- pqn-57: WBPaper00045960
- pqn-75: WBPaper00005281; WBPaper00053071
- prde-1: WBPaper00053660; WBPaper00053875
- prdx-2: WBPaper00006517; WBPaper00006525; WBPaper00032399
- prg-1: WBPaper00031961; WBPaper00031962
- prg-2: WBPaper00031962
- prkl-1: WBPaper00006525; WBPaper00044287
- prmt-1: WBPaper00006525; WBPaper00038379; WBPaper00038444; 1 more
- pros-1: WBPaper00006247; WBPaper00029055
- prx-1: WBPaper00004835
- prx-6: WBPaper00004835; WBPaper00006525
- pst-1: WBPaper00035477
- pst-2: WBPaper00035477
- ptc-3: WBPaper00037993
- ptl-1: WBPaper00006525; WBPaper00038232; WBPaper00038444
- ptp-1: WBPaper00005184
- ptp-3: WBPaper00005259; WBPaper00006525
- ptp-5.1: WBPaper00033469
- ptrn-1: WBPaper00048540
- puf-5: WBPaper00027758; WBPaper00029045
- puf-8: WBPaper00005710; WBPaper00032448
- pvf-1: WBPaper00044133
- pxf-1: WBPaper00024891
- pxl-1: WBPaper00038481
- pxn-2: WBPaper00037647
- pyp-1 (Inorganic pyrophosphatase 1): WBPaper00031169
- pyr-1: WBPaper00031153
- qua-1: WBPaper00006525; WBPaper00027129
- R07B1.9: WBPaper00024505
- R148.3: WBPaper00051364
- raga-1: WBPaper00036348
- ram-5 (ZP domain-containing protein): WBPaper00004197
- rap-3 (RAP homolog (vertebrate Rap GTPase family)): WBPaper00057139
- rbd-1: WBPaper00006468
- rbm-26: WBPaper00006525; WBPaper00027758; WBPaper00029055
- rbx-1: WBPaper00006218
- rcan-1: WBPaper00005829
- rcq-5: WBPaper00006268
- ref-2: WBPaper00005355; WBPaper00029055; WBPaper00042262; 1 more
- ret-1: WBPaper00005282; WBPaper00050392
- rfl-1: WBPaper00006525; WBPaper00033469
- rfp-1: WBPaper00006398
- rft-2: WBPaper00046793
- rga-2: WBPaper00030733
- rgef-1 (Ras guanyl-releasing protein 3): WBPaper00004727
- rhgf-2: WBPaper00006525; WBPaper00040835
- rhr-1: WBPaper00006525; WBPaper00027209
- rhr-2: WBPaper00027209; WBPaper00049246
- rhy-1: WBPaper00028496
- rib-1: WBPaper00050624
- ric-19: WBPaper00006025
- rict-1: WBPaper00032966
- rig-4
- rig-6: WBPaper00041705
- rin-1: WBPaper00043985
- riok-1: WBPaper00045385
- rme-8: WBPaper00004810
- rml-4: WBPaper00049393
- rncs-1: WBPaper00032126
- rnf-113: WBPaper00029055; WBPaper00038444
- rnh-1.0: WBPaper00027023
- rnp-4: WBPaper00006367
- rnp-8: WBPaper00033205
- rnt-1 (Runt-related transcription factor rnt-1): WBPaper00006525; WBPaper00026860; WBPaper00029055; 2 more
- rol-6: WBPaper00001951
- rpia-1: WBPaper00002318; WBPaper00006525
- rpl-11.2: WBPaper00006525; WBPaper00024924
- rrc-1: WBPaper00029289
- rsd-2: WBPaper00045809
- rsp-1: WBPaper00001821; WBPaper00004261; WBPaper00006525
- rsp-2: WBPaper00004261
- rsp-4: WBPaper00004261
- rsp-5: WBPaper00004261
- rsp-6: WBPaper00004261; WBPaper00005281
- rsu-1: WBPaper00049718
- sad-1 (Serine/threonine kinase SAD-1): WBPaper00004523; WBPaper00006525
- sago-2 (Piwi domain-containing protein): WBPaper00065028
- sam-10: WBPaper00037849
- sams-1: WBPaper00038215
- sas-4: WBPaper00005739
- sax-3: WBPaper00002997; WBPaper00006525
- sca-1: WBPaper00004979
- scc-1: WBPaper00004722; WBPaper00005937
- scl-2: WBPaper00040808
- sdc-3: WBPaper00002743
- sdf-9: WBPaper00006015
- sea-2: WBPaper00038300
- sec-24.1: WBPaper00006525; WBPaper00050483
- sec-24.2: WBPaper00050483
- sec-61.G: WBPaper00002519
- sel-1: WBPaper00002660
- sel-10: WBPaper00033469
- sem-2: WBPaper00047042
- sem-4: WBPaper00053860
- sem-5: WBPaper00027119
- semo-1: WBPaper00006525; WBPaper00065721
- ser-3: WBPaper00006525; WBPaper00028562
- ser-4: WBPaper00054725
- ser-7: WBPaper00006080; WBPaper00006525
- set-1: WBPaper00005352; WBPaper00006525
- set-17 (Histone-lysine N-methyltransferase set-17): WBPaper00005281; WBPaper00054298
- set-18: WBPaper00031003; WBPaper00038444
- set-2: WBPaper00005020; WBPaper00032309; WBPaper00060014
- set-25 (Histone-lysine N-methyltransferase set-25): WBPaper00055784
- set-32: WBPaper00055784
- shc-1: WBPaper00006525; WBPaper00032241
- shn-1: WBPaper00006456
- sid-1: WBPaper00005171
- sig-7: WBPaper00029387
- sin-3: WBPaper00006525; WBPaper00029394
- sip-1: WBPaper00046847
- sir-2.1: WBPaper00026947
- sir-2.2: WBPaper00006525; WBPaper00042106
- sir-2.3: WBPaper00042106
- sir-2.4: WBPaper00041610
- skn-1: WBPaper00001785; WBPaper00006024
- skp-1: WBPaper00005345
- skr-1: WBPaper00005128
- slcf-1: WBPaper00037741
- sli-1: WBPaper00041856
- slo-2: WBPaper00003795; WBPaper00006525
- slr-2: WBPaper00031832
- slt-1: WBPaper00004900; WBPaper00031543
- sma-1: WBPaper00027076; WBPaper00054984; WBPaper00066745
- sma-3: WBPaper00005567
- sma-5: WBPaper00025246
- sma-6: WBPaper00005021
- sma-9: WBPaper00006346
- smd-1: WBPaper00024333
- smf-1: WBPaper00035485
